abnormal wound healing
Rattus norvegicus, Rat Genome Database, Mammalian Phenotype annotations

aberrant process of repair of trauma to any tissues of the body, especially that caused by physical means

Identifier: MP:0005023
Parent terms: is a abnormal response to injury
Child terms with annotated genes: abnormal bone healing (1); abnormal vascular wound healing (1)

Genes whose perturbation gives this phenotype (1):
- Ddr1 (discoidin domain receptor tyrosine kinase 1): PMID:28199848

Further genes annotated to more specific terms (2):
Prkg2, Spon2
